Disease: scurvy
Species: Mus musculus
Database: Alliance of Genome Resources disease annotations
Description: A nutritional deficiency disease that is characterized by vitamin C (ascorbic acid) deficiency and has symptom fatigue, weakness, anemia, petechiae, corkscrew hair, gingivitis, and poor wound healing.
Identifier: DOID:13724
Synonyms: Hypoascorbemia; Scorbutus; scurvies
Parent terms: is a vascular hemostatic disease; is a Ascorbic Acid Deficiency
Evidence codes: IEA electronic annotation

Associated genes (1):
- Gulo (gulonolactone (L-) oxidase): implicated via orthology, IEA based on Gulo (Rno)
